branching morphogenesis of a nerve
Mus musculus, Gene Ontology annotations

The process in which the anatomical structures of branches in a nerve are generated and organized. This term refers to an anatomical structure (nerve) not a cell (neuron).

Identifier: GO:0048755
Parent terms: is a morphogenesis of a branching structure; part of nervous system development
Aspect: biological process
Evidence codes: IMP mutant phenotype

Genes annotated directly (6):
- Dlx2 (distal-less homeobox 2): acts upstream of or within, IMP PMID:7590232
- Drd2 (dopamine receptor D2): acts upstream of or within, IMP PMID:11438590
- Epha7 (Eph receptor A7): acts upstream of or within, IMP PMID:15996548
- Fgf13 (fibroblast growth factor 13): acts upstream of or within, IMP PMID:34184986
- Fgfr2 (fibroblast growth factor receptor 2): acts upstream of or within, IMP PMID:17951031
- Rere (arginine glutamic acid dipeptide (RE) repeats): acts upstream of or within, IMP PMID:24466353
